# ETV2 (ETS variant transcription factor 2)

Organism: Homo sapiens
Source: DoRothEA, low-confidence levels D and E
Confidence scale: A (highest, curated) to E (lowest, predicted from motifs or co-expression)

Confidence E, positive mode of regulation (1026):
ARHGEF1, SPAM1, HNRNPF, SWI5, CBX2, C21orf58, BBOX1, COX14, APOM, IFT70B, KATNIP, SH3RF3, DBNDD1, UXT, BCAP31, TRAPPC4, SMIM7, NECAP2, NDUFC2-KCTD14, ADGRE1, TMEM63C, PAK4, LAPTM5, KCNRG, CREB3L2,
HIGD2A, MRPL48, SERF2, SF3B3, MAP3K11, EIF3J, TMEM258, LPIN3, NUDT8, TTLL12, SMIM10, TNFSF12-TNFSF13, CSK, NDUFB2, TSSC4, POLR2J, C2orf72, DBR1, ZBTB7A, TFCP2, LUZP6, ZDHHC5, AKR1A1, POLE4, TIGD1,
SGMS2, OTUD5, DHFR2, MID1, MAPK9, MICAL3, THEM6, CNFN, DPPA4, ASGR2, GUCY1B1, CCDC61, NIF3L1, ISY1-RAB43, SERGEF, EFCAB11, KIF4A, PIP4P2, STEAP1, MZT2B, DOP1B, FER1L5, CHID1, EFTUD2, COG3,
SBK1, KHDRBS1, SMARCC2, SP3, FOXP1, H4C2, SIRT2, ZNF837, DLG4, EFHC1, VKORC1, MPV17, ANKRD42, ITGB4, PRKCSH, PLAAT2, SPATA33, JMJD6, SLC33A2, UBA52, ABCC9, MOSPD3, VPS37D, LMNA, MVB12A,
PRKACA, GPATCH2L, NIP7, CUEDC2, CCDC50, VMP1, TMEM154, FGD4, AKR7A2, XIAP, LSM4, SMUG1, ZXDC, XRCC4, C2CD4B, RNF187, TRAM2, AP1M1, NDUFS3, FIBP, OAZ2, MED8, TMEM102, RPS28, GOLGA8A,
ZNF184, MGST2, PDAP1, PYCARD, CNPPD1, PPM1M, REXO5, ZNF286A, EIF4E2, ADCK5, APPL2, FAM50B, ZNF221, ACTL8, AGA, DDX39B, RELT, PNKP, NDOR1, PIGF, TMEM256, PATL1, PTPN21, SLC25A11, TMEM184A,
VIPR1, SPCS2, TRMT44, ERMARD, ZSCAN29, IL4R, LHPP, RCHY1, COPS9, C2orf42, SPRN, ZSWIM9, MADD, FMC1-LUC7L2, RPS25, OTUD7A, TECR, MRPL52, RNF25, STARD13, DDO, ARFIP1, KRT10-AS1, C9orf40, DTYMK,
CCT2, NPAT, METTL26, GRAMD2B, SSR2, TENT5D, NTMT1, MYOZ1, ZNF529, MAGI3, SCOC, SMIM22, BATF2, DRD5, PGLS, TNFSF12, NHS, ZNF79, ABHD14A, DBI, CRAT, UBXN6, LRSAM1, CLPTM1L, TTC22,
ASB13, TBC1D10A, CIB2, CD209, HCRTR1, PPP1CA, NMNAT2, CDC25B, STARD10, BROX, DNAH7, TMEM167A, IL16, BORCS6, FBL, BEGAIN, GAL3ST4, GSTK1, TMEM131, THOC5, SAMD10, OTUD6A, NDUFB1, RPL26, HSF4,
VPS53, NKIRAS2, BNC1, RBBP8NL, SCAND3, GTF3C1, ZFYVE19, ZNF461, FRMD4B, DDX17, AGBL2, HIPK3, IFRD1, EFNA4, RARA, SIGLEC15, LYG2, TAF1C, UBL7, CLDND1, WRAP53, GATAD1, REX1BD, ECM2, ZNF106,
ARSG, PREPL, NR4A1, CRISP3, TANK, FUT5, ZSCAN31, IGF2R, ANKRD17, HLCS, MBTPS2, PKN1, VPS9D1, GJA4, PPIL1, OTUB1, WDR54, TCF4, IFITM2, EXOC7, PRSS36, BFAR, LSM3, EGR3, ZSCAN5A,
SLC35E2A, NCAM1, M6PR, ADAM8, ACOX3, IGF1R, NUBP2, GARIN5A, TOMM40, SH3BP2, DGUOK, SELENON, SHARPIN, ISY1, NDUFA13, LDLRAP1, CCL20, CHMP1B, THAP6, SBNO2, CBX3, STON1-GTF2A1L, MTSS1, TMEM250, TAOK2,
ARHGEF15, FKBP2, EIPR1, IGFBP3, APOBEC3H, CORO1B, RITA1, PPP1R14B, GRPEL2, KCTD20, STING1, GGCX, LEFTY1, IL17RE, DEAF1, GJC2, ERBB2, ABCB7, TTC23L, PDZK1IP1, FBXL6, FOXN3, TGIF2, ERG, GIPC1,
DAB1, KDM2A, CPEB4, TRAPPC14, QNG1, TOR1A, BCL11A, FBXW5, ZNF780A, ARHGAP40, LMAN2, DBX2, ARHGAP22, ZNF143, HCN3, RAB7B, CFP, FBF1, ATM, CACNB4, FGFR4, MLX, MRPL57, CDC42BPG, TSSK6,
KIF5C, PFKFB3, SPATA24, PDZD11, LMNTD2, CASP7, TAF1L, STEAP1B, GGH, DNAJC4, EIF2A, DPP8, RASSF7, SEC22C, DICER1, KLHL21, MGA, PTPN1, SULT2B1, MAP3K7, TAF1, RND1, TRAPPC1, PON3, ABCB8,
ZNF396, EDF1, ITGB3BP, SLC25A44, SLIRP-OT1, FRA10AC1, MDGA2, SRGAP2C, CTSW, WBP2NL, TNRC6A, ZDHHC13, DMAP1, ZNF195, HDHD3, MYO1C, BRF2, IGFBP7, SCAMP3, NME3, PRXL2B, PEX16, TOMM5, KRI1, CEP131,
CNTROB, PYCR2, PAFAH1B2, COMMD8, TMEM179B, STMN3, RABAC1, BCL7C, MISP3, LRRC49, STK36, CREB3, RGR, MFAP1, ZNF687, TNIP1, ANKRD34A, AQP5, XPR1, TMCO4, ABR, KCNAB2, SLC12A7, CD4, ZNF852,
GAMT, ADCK2, CKS1B, NSUN5, IGLL1, SIGIRR, PUSL1, UBE4A, CYREN, PIH1D1, DOK4, PPARGC1B, TNS2, ENG, LMF2, SSNA1, ARF5, FAM110A, KANK1, PTPN11, FBXW2, VWA8, TTPAL, LDB1, PPP1R16A,
IQUB, MYG1, COPZ2, ZNF223, FAM174A, CTNNA1, MED10, RET, CLDN11, ZNF112, ATP6V1D, C6orf89, PRDX5, PON1, UPF2, ZNHIT1, ZNF780B, SCN5A, THAP10, L3MBTL4, MPND, TRPT1, MN1, PGAP2, TTYH3,
DEDD2, PLEKHM3, GSPT1, VAV2, ARCN1, RACK1, ZNF276, FNDC10, CIMIP5, TTC16, LRRC56, DDX43, PHPT1, IARS1, ERICH4, GRAP, DAPK3, LUC7L2, MPP4, OST4, DNAH10, OCEL1, PCNT, PTK2B, DSCR4,
STUB1, ZNF428, TRAPPC2L, CYB561, ZNF579, TMEM141, PAFAH1B3, ARL2, TM4SF19, UQCR11, TEX264, COX5B, CCDC174, PRADC1, PTRH2, CACNA1C, PRPF40B, BTNL8, GLOD5, BRD9, CYFIP2, PIK3C3, EYA3, GABRB3, CTTN,
ACTN1, EGFL7, KBTBD4, BAHD1, BMP1, PPFIBP2, LYPLA2, NADK, LAMTOR4, MRPL23, ZNF585A, ADPGK, NIPSNAP1, MAGEB5, RAC1, PRSS12, IFI27L2, CPTP, COMTD1, HMGB1, TEFM, SPMIP6, XPC, NAV2, FAM177B,
FCRLB, CCT5, RCAN3, AZI2, ISOC2, KLHL2, SEC24C, SPN, GALE, PNPLA6, COMT, MALRD1, NTHL1, ANTKMT, TASOR2, FAM32A, SNRPB, SRGAP2B, WDR73, MTRF1L, TIGD4, TRPM8, SPG11, TMCC2, UTP11,
VPS26B, CUL4B, AANAT, HNRNPD, EXOSC4, TMED3, SPR, CRACR2B, CFAP61, CDK5, GAS7, DEPDC5, RPL35, MYO1G, ARID5A, ALKBH7, TMEM101, NUDT14, COL16A1, CCDC159, SSR4, MRPS34, NCAN, SMPD2, HOXC4,
SNX3, DCAF15, ELP6, CUTA, JOSD2, MCUR1, TMEM52, MRPL34, AURKAIP1, ATP6V1F, DGCR6L, AMPH, TGFB1I1, GON7, TFG, LZTS2, HSD17B8, AKAP12, SFTPA1, RPL28, JUND, TRAPPC12, ACVR2A, SDAD1, SLC35E2B,
ERGIC3, F2, NOSIP, PPFIA3, HSD11B2, CAVIN3, CLIC3, NSMCE1, CSTB, CCDC25, TPRN, CSNK1A1, CTSG, TSR3, NDUFB11, EIF1AY, MKKS, CENPB, IGSF8, AP1S1, MED18, MVK, ZDHHC12, EPHX2, ZNF175,
NDUFA2, MBOAT7, ODAD3, FAM174C, ALDH5A1, C3orf52, MRPL13, TIMM13, FAM167B, KIF22, ZNF311, NGRN, HCFC1R1, TATDN3, EVC2, TMEM219, PTRHD1, FTHL17, ROBO1, LCK, TOMM20L, EFCAB7, WDR83, DDAH2, MEF2A,
TMEM254, MTBP, FRRS1, NOP10, UQCR10, MON1B, NR2F6, PRDX2, SYTL1, SLITRK3, KRT77, SP7, ZNF846, IRF5, HYCC2, OAS1, SH2D4A, AMER3, SUB1, GPR137, FMC1, NME4, EDRF1, ZNF300, INO80B,
SRPK3, FEV, CCDC59, METTL21A, MLLT6, WDR18, UGT3A1, NCALD, ZNF397, GRAPL, FNTA, NAA38, ZNF875, DNAJB6, TMTC1, CEACAM8, SRGAP2, SFTPA2, FDX1, EBNA1BP2, UBL5, UBLCP1, FAM171A2, KCTD17, TRERF1,
GLRX5, DDX60L, LPAR5, ARHGAP31, MTMR4, ZNF524, ISCA2, SLC25A19, TK2, MOB3C, FSCN1, LPO, COG4, SLC48A1, GMNN, LDAH, PRRG2, CANX, AHCTF1, ZNF155, NASP, PLEC, PYM1, RPS6KA1, PCDH9,
MLST8, APRT, SLC13A3, IK, MZB1, NINJ2, ABCD1, ZNF688, AIDA, PLS3, HSPBP1, SLC39A11, PREP, APOBEC2, MRPS26, CLIP1, TWF2, SIX6, STON2, GAL3ST1, ATP9B, NDUFB7, USPL1, HDDC3, ZNF296,
BAD, ATPAF2, ZFP69B, ZNF222, VWA5B2, CFAP57, H4C3, CCDC9, SLC39A4, RIN3, SERINC2, USP30, DYNC2I2, ZNF354C, TRADD, SLC45A1, IFT70A, TOMM20, FAM161B, NSUN2, INKA1, CCDC39, FGF20, FRMD1, NDUFC2,
PLEKHM1, LRRC45, TXN2, RFXANK, DNAJC7, BAG6, MOCOS, RNF113A, FKBP14, FDXR, CLDN23, AADAT, CDC37L1, WNT3, LIN7B, TUT7, XRRA1, WDR5B, PDLIM2, YJEFN3, SRPK2, ITGAE, SLC22A15, PLK3, HIC1,
CCDC106, EIF4G1, MCRS1, UBAC1, MUL1, BUD31, VMO1, ATPSCKMT, RNF208, ATP5F1D, ADAT3, CRIPT, PDE2A, DLST, MAGIX, ADAMTSL1, TMEM203, LAMTOR2, TCF19, OR10J3, LACC1, SNRPE, KIFC2, DEPDC1B, RARRES2,
DHX36, GP5, TNFRSF25, PSMD2, POU2F3, MIEN1, PATZ1, CD37, TMEM79, KLHL20, INPP5F, PNKD, CAP1, GNPTG, PLEKHA7, C1QTNF6, HPS5, NSUN3, HMG20A, PLCB3, SPTLC2, TYSND1, TMEM14C, ANAPC11, BRCC3,
ZNF75D, ZNF585B, SLC18B1, LATS2, CAMKMT, ISG20, OGA, ECH1, PPP1R35, DNAAF5, NRG2, MRM2, OTX2, EFNA3, TNFAIP2, ADAM10, KIAA0232, NUDT22, YIPF2, VWA3A, CTNNBIP1, SPACA1, COA3, TGFA, MRGPRG,
FKBPL, CEP85L, OSTM1, MAP3K13, NAA40, C20orf202, PHETA1, MRPS23, CCL11, CPLANE1, PGAP3, RHOT2, ROGDI, NIPBL, TRPC4AP, USP12, FBXL12, DAOA, SLC41A3, L1CAM, COQ6, SZT2, ANKK1, LRRC61, HSD11B1L,
CIB1, KRT13, MED11, MMP15, ATG16L1, MRPL43, TAF9B, COG8, RUFY4, ZNHIT2, DORIP1, RETREG2, METTL23, ARAP1, TUSC3, ITGA1, WDR83OS, GPSM1, IFI27L1, NDUFB3, LAGE3, CALU, PARP14, FANK1, ZNF575,
ZNF660, TMEM202, TADA3, DNPH1, MAGED1, TAF5, STX10, USP9Y, EIF2S1, ATP6V1A, TRIM35, GZMM, NUDT1, TMEM39B, ATP13A1, GZMA, FAM9A, SNX20, MEAF6, DALRD3, CIMAP1B, TP53I13, CTDNEP1, EIF4A2, TMEM38A,
TDP1, POLR3GL, GPAA1, THEMIS2, PPIL3, ABCG1, MRPL27, AP4E1, PMVK, ZNF202, EME1, ZNF511, NAA50, IGFN1, METTL3, TMEM147, DDX39A, DUT, METTL17, DECR2, ZNF284, EML2, TRIP13, ELOVL3, CFAP90,
ERI2, ZNF274, NRG3, CARD10, PSMG3, DHRS4L2, ZFP41, PLEKHH3, PRPF19, GABBR1, CHD7, TSPO, ZNF850, CHMP1A, PLEKHH2, SAC3D1, UQCC3, ZNF653, MYB, TCF7, UBE2F, CASP8, SDF4, CRMP1, CMA1,
CCNB1IP1
